positive regulation of centriole replication
Sus scrofa, Gene Ontology annotations

Any process that activates or increases the frequency, rate or extent of centriole replication.

Identifier: GO:0046601
Synonyms: up regulation of centriole replication; up-regulation of centriole replication; upregulation of centriole replication
Parent terms: is a regulation of centriole replication; is a positive regulation of cytoskeleton organization; is a positive regulation of cell cycle process; is a positive regulation of organelle assembly
Regulates: positively regulates centriole replication
Child terms with annotated genes: positive regulation of centriole elongation (7)
Aspect: biological process
Evidence codes: IEA electronic annotation

Genes annotated directly: involved in, IEA (4):
- CPAP (centrosome assembly and centriole elongation protein)
- NUP62 (nucleoporin 62)
- SASS6 (SAS-6 centriolar assembly protein)
- STIL (STIL centriolar assembly protein)

Further genes annotated to more specific terms (6):
CCDC15, CEP120, CEP295, POC1B, PPP1R35, VPS4B
